NCI-H446
Homo sapiens, Harmonizome dataset GDSC Cell Line Gene Expression Profiles

disease: carcinoma; small cell lung cancer (lung primary) (Cell Line Ontology, CLO_0008088)

Set type: cell line
Association: gene-cell line associations by differential expression of gene across cell lines
Measurement: gene expression by microarray

High expression (281):
PPP5C, LY6H, PDE1A, NEUROD4, CDC25C, ZFPM2, GPM6A, PJA2, PHEX, KCNJ3, ETNPPL, PPFIA2, AGPS, NUDT3, B3GALNT1, TNIK, KIF1B, GABRA1, PAK5, EPHA3, SPOCK3, KCNJ6, TRAPPC3, RIOX2, CTNND2,
NUP155, AMPH, CHEK1, FAM124B, ISLR, GABRG2, CARTPT, PPP2R2B, ADAM22, CRYZL1, MRPS27, SNCAIP, SUPT16H, GLMN, NEO1, BRIX1, CKAP5, CHEK2, ST8SIA3, PHTF1, SYNGR4, RASSF9, CAND1, FEZF2, PRRX1,
ALX3, FOCAD, PROP1, NTS, UCK2, PAGE1, KCNA1, TOMM22, MNS1, CREB1, SLC17A6, SPC25, FAR2, NFIB, AKT3, MAN1C1, PCCB, CA10, NFIC, RIF1, CCT5, MARCHF6, PIK3R2, FOXG1, PRELP,
HIRIP3, NEUROD1, HLTF, ATP2B2, TTC33, ATAD2, TRA, FGF14, NTNG1, SLC24A2, GAS2, HIGD1B, SH3GL2, GABRB2, GPR12, EIF2B3, SOCS2, CNTN1, NDUFB6, SEZ6L, NLGN1, FRAS1, NOVA1, ROBO1, TRIM45,
BUB1B, PUM3, CDH5, RCL1, CENPI, TTLL7, PRKD1, STXBP5L, POLE2, KNTC1, TUBA3C, TPPP, WRAP73, RANBP1, OXCT1, INCENP, PLEKHA6, ARHGEF3, CAMK4, KIF2A, NDST3, NKX2-8, ELAVL2, NASP, GCA,
GAP43, IMMT, CDH12, GABRA4, SNX7, ATP8B3, VRK2, GPD2, LRP8, ADGRB3, EPHA4, NCAPD3, KDELR1, PAX6, PAK1, PARP2, BAZ1A, TFDP2, GHSR, CSTF2, RAB8B, ZNF473, PART1, MYBPC1, TAS2R7,
RPF1, FGF12, FANCL, NNT, MED14, RAD1, CDKAL1, GPHN, FABP7, SCHIP1, SSX2, GRIN2D, TCP11L1, FPGT, NDST4, ICAM5, MELK, UBE2N, EDA, MAGEB3, ASPM, GRIA4, FUZ, TPX2, CDC7,
CALM1, CEP85, NGDN, CRLF1, KCNJ4, ATP6V1G2, CDH7, LSAMP, MRPS22, CNR1, CLCC1, COL8A2, DLAT, GABRB3, CBFA2T2, KIF18A, TUBB, MAP2, CACNA2D1, CXADR, SLN, WASF3, CDH18, FDXR, CORO2B,
NEUROD2, RIC3, DNAH2, ZBTB18, PTGFR, MS4A5, ARPP21, ZNF343, DCLRE1B, GPC3, AVP, GRIA2, ERBB4, LRP1B, IPO8, LRRC40, KDM1A, GDF3, TGFBR1, DLGAP1, SSX2IP, PRR3, KCNQ2, RASL11B, CHAF1B,
SLC25A15, DNAJC6, GET1, APOO, PPP3CA, ANKS1B, SLITRK3, E2F3, COCH, RNASEH2A, RNF8, SNAP25, RPRD1A, MTREX, GUF1, PPM1E, HK3, KCNK7, ZDHHC13, NRXN3, CLSTN2, CPLX3, HS2ST1, GDAP1, JPT1,
PHF14, MAGEA1, POLR2G, RBX1, DGKB, KLHL12, POLA2, DCTN4, POLR2D, AFF3, STAM, PLCB1, EML4, TDP1, KLHDC3, COBLL1, EFS, TIMELESS, PIH1D1, GRIN2C, LIN7A, HSPA4L, OXA1L, RAD54B, TRPC6,
CAMKV, USP13, OR2B2, PAAF1, MAGEA10, ZNF112

Low expression (208):
GALT, KHNYN, IRF2, DDIT4, PBXIP1, RGS3, FKBP15, EFEMP2, HOXB6, ANXA1, RIN1, RNPEPL1, RPS6KA2, ERBB2, TGFB1, CHPF2, HERPUD1, PIGG, CASP7, SEC16A, TACO1, GIMAP5, CTDSP1, MTHFSD, TAPBPL,
BICD2, PIEZO1, CUL4A, ZNF669, STYXL1, LAMP1, ZFHX2, LINC00869, NFAT5, TJP2, WWP2, TBL2, GDF15, SPTLC1, DOCK6, CLN5, TRIM14, ACOT9, NAAA, EDF1, TRAPPC6A, IFIT3, UBL3, ANKRD10, GNAI2,
EEIG1, ERCC5, STK24, CASP4, HMHB1, JUNB, LHPP, EDC4, NT5C2, EHD4, H3C10, UPF3A, JPH3, CNOT4, IGLJ3, ZNF652, ERAP1, ORAI3, AKAP13, CRYBG1, DDX54, SPATS2L, HES1, HPGD, BAMBI,
DEXI, SOX13, SMOX, DECR1, PLCD1, GGTLC1, SPHK1, CASP10, ITGA10, PACS1, IGF2R, ADGRE5, HERC5, EPB41L2, LGALS8, ARHGEF7, ZXDC, VEGFA, POLD4, OLFML2B, PSME3IP1, ZFTRAF1, ASB6, DHRS3, RAB3GAP1,
TAB1, GSTCD, CHMP2B, CTDNEP1, CSNK2A2, STK11, SSH3, SMAD7, ISG20, MSX2, ELMO3, TOB2, SLC12A6, MON1B, CDH1, COQ4, KRT17, VAC14, RBM26, GCHFR, UBA7, PTPA, ATP6V0E1, SMG6, TRIM8,
PMM2, MYD88, TCF7L1, RBKS, VCPIP1, UBTD1, NQO1, SAMD4A, IFITM3, C1RL, ANKMY1, RCAN2, ING1, TNFRSF10B, CYTH4, OTUD4, TAPBP, COASY, RANBP10, PARP12, LAD1, PCBD1, SAMD9, KDELR3, RAB5A,
IRF7, RAB11B, TMEM115, PAK3, NBEAL2, LASP1, ATP6V1G1, TRIM13, VGLL4, AGO4, IFITM1, NCOA4, IER2, G0S2, MLPH, HLA-C, C5, PHF11, CNTNAP2, PLEC, PTGES, PPP1R13L, NID1, TNS2, SLC7A5,
PPP1R11, GRK4, MAP3K14, HLA-B, NFATC1, SEC24C, MICA, TMBIM1, VPS35, TJP3, ACAA1, APRT, TLR4, FBXW4, FRAT1, MAN2B2, LY6G5C, SLC12A8, DNAJC3, FYCO1, FOXO4, NSD1, RIN3, GPR137B, NKX3-1,
CTSD, TRANK1, ABCC2, IRF9, DNAJB12, PEX11A, NPHS2, DOK5
